# GDP-Man:Man(3)GlcNAc(2)-PP-Dol alpha-1,2-mannosyltransferase activity

Organism: Homo sapiens
Source: Gene Ontology annotations
Aspect: molecular function
Evidence codes: IBA biological aspect of ancestor; IDA direct assay; IEA electronic annotation

Catalysis of the reaction: an alpha-D-Man-(1->3)-[alpha-D-Man-(1->6)]-beta-D-Man-(1->4)-beta-D-GlcNAc-(1->4)-alpha-D-GlcNAc-diphospho-di-trans,poly-cis-dolichol + 2 GDP-alpha-D-mannose = an alpha-D-Man-(1->2)-alpha-D-Man-(1->2)-alpha-D-Man-(1->3)-[alpha-D-Man-(1->6)]-beta-D-Man-(1->4)-beta-D-GlcNAc-(1->4)-alpha-D-GlcNAc-diphospho-di-trans,poly-cis-dolichol + 2 GDP + 2 H+.

Genes annotated directly (1):
- ALG11 (ALG11 alpha-1,2-mannosyltransferase): enables, IDA PMID:20080937; IEA; IBA

Identifier: GO:0004377
Parent terms: is a alpha-1,2-mannosyltransferase activity; is a GlcNAc(2)-PP-Dol mannosyltransferase activity
